# reductive iron assimilation

Organism: Candida parapsilosis CDC317
Source: Gene Ontology annotations
Aspect: biological process
Evidence codes: IEA electronic annotation

A process in which iron is solubilized by reduction from Fe3+ to Fe2+ via a cell surface reductase and subsequent transport of the iron across the membrane by iron uptake proteins.

Genes annotated directly: acts upstream of or within, IEA (4):
FRP1, FTR1, FET3, FRP2

Identifier: GO:0033215
Synonyms: iron assimilation by reduction and transport
Parent terms: is a iron ion import across plasma membrane
